intracellular protein transmembrane transport
Macaca mulatta, Gene Ontology annotations

The directed movement of proteins in a cell, from one side of a membrane to another by means of some agent such as a transporter or pore.

Identifier: GO:0065002
Synonyms: intracellular membrane translocation of a protein; intracellular protein membrane transport; intracellular protein transport across a membrane
Parent terms: is a intracellular protein transport; is a protein transmembrane transport
Child terms with annotated genes: SRP-dependent cotranslational protein targeting to membrane, translocation (9); protein import into peroxisome matrix, translocation (4); post-translational protein targeting to membrane, translocation (6); protein transmembrane import into intracellular organelle (38)
Aspect: biological process
Evidence codes: IBA biological aspect of ancestor; IEA electronic annotation

Genes annotated directly (1):
- C2CD5 (C2 calcium dependent domain containing 5): involved in, IEA; IBA

Further genes annotated to more specific terms (50):
HSP90AA1 ROMO1 PEX2 SEC62 DNLZ PEX6 TOMM7 TRAM1L1 TRAM2 SRP54 TOMM40L PEX10 PEX13 DNAJC19 TOMM22 SEC63 USP9X PEX5 TOMM20L HSPA5 TIMM21 LONP2 H9H2V1 TIMM17A PEX14
TIMM44 DNAJC15 GRPEL1 H9H5Q1 SRP14 SEC61G TIMM17B TOMM40 HSPA4 SAMM50 SEC61B PEX5L PEX7 TRAM1 F7HB91 TOMM34 TOMM20 TIMM23 GRPEL2 PEX26 PEX1 SEC61A1 TIMM50 PEX12 TOMM70
